flippase activity
Sus scrofa, Gene Ontology annotations

Catalysis of the movement of lipids from the exoplasmic to the cytosolic leaflet of a membrane, using energy from the hydrolysis of ATP.

Identifier: GO:0140327
Synonyms: flippase activity (exoplasmic to cytosolic leaflet)
Parent terms: is a ATPase-coupled intramembrane lipid carrier activity
Child terms with annotated genes: aminophospholipid flippase activity (4); glycerophospholipid flippase activity (11); N-retinylidene-phosphatidylethanolamine flippase activity (1); glycosylceramide flippase activity (3)
Aspect: molecular function
Evidence codes: IEA electronic annotation

Genes annotated directly (3):
- ATP10B (ATPase phospholipid transporting 10B (putative)): enables, IEA
- ABCA4 (ATP binding cassette subfamily A member 4): enables, IEA
- ATP8B1 (ATPase phospholipid transporting 8B1): enables, IEA

Further genes annotated to more specific terms (11):
- CDC50B (cell division cycle 50 P4-ATPase accessory subunit B)
- CDC50A (cell division cycle 50 P4-ATPase accessory subunit A)
- ATP8B4 (ATPase phospholipid transporting 8B4 (putative))
- ATP10A (ATPase phospholipid transporting 10A (putative))
- ATP8A1 (ATPase phospholipid transporting 8A1)
- ABCA3 (ATP binding cassette subfamily A member 3)
- LOC100156421 (phospholipid-transporting ATPase FetA)
- ATP8B2 (ATPase phospholipid transporting 8B2)
- ATP11A (ATPase phospholipid transporting 11A)
- ATP10D (ATPase phospholipid transporting 10D (putative))
- MFSD2A (MFSD2 lysolipid transporter A, lysophospholipid)
